Relations of Homo sapiens NONO in MSigDB transcription factor motif sets, through Pathway Commons

NONO has its expression controlled by E2F1; LEF1; LHX3; PDX1; RFX1; RXRA; STAT5A.